Organism: Homo sapiens
Source: Human Protein Atlas

Genes (359):
- LDB3: (cancer enhanced, 9.4 pTPM)
- ASTN2: (cancer enhanced, 56.0 pTPM)
- EML5: (group enriched, 5.2 pTPM)
- TAFA4: (cancer enhanced, 1.1 pTPM)
- MYLK: (cancer enhanced, 232.3 pTPM)
- CDYL2: (cancer enhanced, 13.2 pTPM)
- MYL1: (group enriched, 28.8 pTPM)
- HOMER2: (cancer enhanced, 118.4 pTPM)
- KLK3: (cancer enriched, 19654.8 pTPM)
- COL2A1: (group enriched, 19.7 pTPM)
- TDRD1: (cancer enriched, 6.4 pTPM)
- KCNN2 (potassium calcium-activated channel subfamily N member 2): (group enriched, 37.2 pTPM)
- PRAC1: (cancer enriched, 689.5 pTPM)
- SPOCK3: (group enriched, 17.5 pTPM)
- B3GAT1: (group enriched, 14.0 pTPM)
- MYH3 (myosin heavy chain 3): (cancer enhanced, 6.5 pTPM)
- COL9A2: (cancer enhanced, 142.8 pTPM)
- CNN1: (cancer enhanced, 406.5 pTPM)
- RAMP1: (cancer enhanced, 361.9 pTPM)
- AFF3: (group enriched, 17.6 pTPM)
- VSTM2L: (group enriched, 107.4 pTPM)
- USP9Y: (cancer enhanced, 12.8 pTPM)
- AMD1 (adenosylmethionine decarboxylase 1): (cancer enhanced, 203.5 pTPM)
- B3GNT4: (group enriched, 15.3 pTPM)
- RLN1 (relaxin 1): (cancer enriched, 112.6 pTPM)
- TRGC1: (cancer enriched, 369.6 pTPM)
- ANKRD34B: (cancer enhanced, 4.5 pTPM)
- CASKIN1: (group enriched, 6.3 pTPM)
- MKX: (cancer enhanced, 6.1 pTPM)
- ACTG2: (group enriched, 991.8 pTPM)
- SRRM5: (group enriched, 4.5 pTPM)
- PDLIM5: (cancer enriched, 356.0 pTPM)
- TMPRSS2: (cancer enriched, 644.6 pTPM)
- DLX1: (cancer enhanced, 7.4 pTPM)
- SMS: (cancer enhanced, 496.8 pTPM)
- SLC15A2: (cancer enhanced, 23.5 pTPM)
- PABPC1L2A: (cancer enriched, 7.8 pTPM)
- SLC30A4: (cancer enriched, 50.7 pTPM)
- KLK11: (cancer enhanced, 211.9 pTPM)
- AR: (cancer enhanced, 21.8 pTPM)
- DCXR: (group enriched, 496.2 pTPM)
- NPY: (cancer enriched, 3813.8 pTPM)
- SLC2A12: (cancer enriched, 35.0 pTPM)
- FFAR2: (cancer enhanced, 8.9 pTPM)
- CEACAM20: (cancer enriched, 8.8 pTPM)
- H2AC8: (cancer enhanced, 68.8 pTPM)
- CENPVL3: (cancer enhanced, 1.1 pTPM)
- CHRDL1: (cancer enhanced, 24.4 pTPM)
- PRR16: (cancer enriched, 30.8 pTPM)
- VIPR1: (cancer enhanced, 36.5 pTPM)
- SYTL1 (synaptotagmin like 1): (cancer enhanced, 88.7 pTPM)
- IGSF21: (group enriched, 7.6 pTPM)
- SOX14: (cancer enhanced, 4.1 pTPM)
- ADRB1: (group enriched, 15.8 pTPM)
- ZBTB16: (cancer enhanced, 25.9 pTPM)
- TRGJ1 (T cell receptor gamma joining 1): (cancer enriched, 30.7 pTPM)
- TESK2: (cancer enhanced, 20.3 pTPM)
- MYL2: (group enriched, 69.6 pTPM)
- NEFH (neurofilament heavy chain): (group enriched, 208.5 pTPM)
- CST2: (cancer enhanced, 50.1 pTPM)
- TRGJP2 (T cell receptor gamma joining P2): (cancer enriched, 32.4 pTPM)
- RFPL2: (cancer enriched, 3.0 pTPM)
- PNPLA7: (cancer enhanced, 23.0 pTPM)
- MB: (group enriched, 99.0 pTPM)
- SMIM31 (small integral membrane protein 31): (cancer enhanced, 22.7 pTPM)
- AGTR1: (group enriched, 14.7 pTPM)
- PERCC1: (cancer enriched, 6.6 pTPM)
- ADRB2: (cancer enhanced, 22.3 pTPM)
- SPOCK1: (cancer enriched, 176.4 pTPM)
- INSL5: (group enriched, 1.1 pTPM)
- MCCC2: (cancer enhanced, 184.5 pTPM)
- GRIN3A (glutamate ionotropic receptor NMDA type subunit 3A): (cancer enriched, 4.9 pTPM)
- GOLM1: (cancer enhanced, 683.7 pTPM)
- ANO7: (cancer enriched, 65.3 pTPM)
- PRAC2: (cancer enriched, 61.3 pTPM)
- NPY4R2: (cancer enhanced, 1.6 pTPM)
- CNTNAP2: (cancer enhanced, 8.4 pTPM)
- PPP3CA: (cancer enriched, 164.7 pTPM)
- CPLX3: (cancer enriched, 20.5 pTPM)
- HOXA13: (cancer enhanced, 14.6 pTPM)
- GATA2: (group enriched, 64.4 pTPM)
- ARHGAP6: (group enriched, 32.6 pTPM)
- RFPL1: (cancer enhanced, 1.8 pTPM)
- PLPP1: (group enriched, 555.0 pTPM)
- NAP1L2: (cancer enhanced, 11.1 pTPM)
- TMEM178A (transmembrane protein 178A): (group enriched, 40.8 pTPM)
- NUDT10: (group enriched, 8.8 pTPM)
- PLA2G7: (cancer enhanced, 63.6 pTPM)
- TBX3: (cancer enhanced, 87.5 pTPM)
- KLK2: (cancer enriched, 752.3 pTPM)
- NOL4: (group enriched, 1.7 pTPM)
- ZNF613: (cancer enhanced, 27.7 pTPM)
- NPY4R: (cancer enriched, 7.2 pTPM)
- C1orf116: (cancer enhanced, 118.7 pTPM)
- FGF13: (cancer enhanced, 34.6 pTPM)
- UNC80: (cancer enhanced, 1.2 pTPM)
- POTEM: (cancer enriched, 13.1 pTPM)
- SYNM: (cancer enhanced, 61.9 pTPM)
- AK5: (group enriched, 14.9 pTPM)
- PLA2G2A: (cancer enhanced, 3345.8 pTPM)
- SERHL2: (group enriched, 37.4 pTPM)
- TRGV8: (cancer enhanced, 2.5 pTPM)
- PAGE4: (group enriched, 48.8 pTPM)
- ZNF350: (cancer enhanced, 49.1 pTPM)
- NKAIN1: (group enriched, 14.8 pTPM)
- RSPH9: (group enriched, 12.5 pTPM)
- CRISP3: (group enriched, 128.6 pTPM)
- OR51E2: (cancer enriched, 336.0 pTPM)
- PRPF39: (cancer enhanced, 7.8 pTPM)
- MYH11: (group enriched, 439.6 pTPM)
- SPDYA: (group enriched, 7.5 pTPM)
- FAAH: (cancer enhanced, 106.5 pTPM)
- GREB1: (cancer enhanced, 55.8 pTPM)
- ATP8B4: (cancer enhanced, 2.5 pTPM)
- STX19: (cancer enhanced, 16.3 pTPM)
- IRX4: (group enriched, 10.1 pTPM)
- SRD5A2: (group enriched, 4.6 pTPM)
- RAB6D (RAB6D, member RAS oncogene family): (cancer enhanced, 3.2 pTPM)
- TSPAN19: (cancer enhanced, 2.5 pTPM)
- BEND4: (group enriched, 8.8 pTPM)
- ATP6V1C2 (ATPase H+ transporting V1 subunit C2): (group enriched, 61.9 pTPM)
- LRRC7: (cancer enhanced, 1.4 pTPM)
- KCNC2: (group enriched, 14.0 pTPM)
- H2BC21: (cancer enhanced, 134.2 pTPM)
- FAM13C: (cancer enhanced, 21.1 pTPM)
- GHR: (cancer enhanced, 17.1 pTPM)
- CYP4F8: (cancer enhanced, 6.4 pTPM)
- KRTAP13-2 (keratin associated protein 13-2): (cancer enriched, 2.5 pTPM)
- TCAP: (cancer enhanced, 36.6 pTPM)
- MSMB: (cancer enriched, 7341.5 pTPM)
- PRDM8: (cancer enhanced, 9.6 pTPM)
- TRPV6: (cancer enriched, 52.5 pTPM)
- NKX3-1: (cancer enriched, 548.1 pTPM)
- C2orf72: (group enriched, 1.9 pTPM)
- TBL1Y: (cancer enriched, 3.9 pTPM)
- CYP39A1: (cancer enhanced, 21.4 pTPM)
- RANBP3L: (group enriched, 9.3 pTPM)
- ENTPD5: (group enriched, 150.0 pTPM)
- SMCO3: (cancer enhanced, 4.6 pTPM)
- PCDHGA5: (cancer enriched, 5.1 pTPM)
- SPZ1: (group enriched, 1.1 pTPM)
- GUCY1A1: (cancer enhanced, 48.8 pTPM)
- CD177: (cancer enhanced, 52.2 pTPM)
- GABRG3: (cancer enhanced, 9.5 pTPM)
- SERINC4: (group enriched, 2.7 pTPM)
- DHRS7: (group enriched, 854.9 pTPM)
- SNAP91: (group enriched, 6.3 pTPM)
- TRGV10: (cancer enriched, 14.4 pTPM)
- ZG16B: (cancer enhanced, 120.6 pTPM)
- CWH43: (group enriched, 35.8 pTPM)
- MASP1: (group enriched, 14.6 pTPM)
- PCSK7: (cancer enhanced, 152.3 pTPM)
- TTC6 (tetratricopeptide repeat domain 6): (group enriched, 20.6 pTPM)
- LRRC26: (cancer enriched, 92.6 pTPM)
- LENG1: (group enriched, 9.1 pTPM)
- TRPM4: (cancer enriched, 154.3 pTPM)
- PEBP4: (group enriched, 55.9 pTPM)
- ELAPOR1: (cancer enhanced, 78.9 pTPM)
- RDH11: (cancer enriched, 998.8 pTPM)
- STEAP1: (cancer enriched, 188.0 pTPM)
- RAB6C: (cancer enhanced, 3.2 pTPM)
- PI15 (peptidase inhibitor 15): (group enriched, 28.6 pTPM)
- ADAM7: (cancer enhanced, 1.9 pTPM)
- VSTM2A: (group enriched, 4.7 pTPM)
- ZNF593OS (ZNF593 opposite strand): (group enriched, 10.7 pTPM)
- GLB1L3: (group enriched, 15.9 pTPM)
- LMAN1L: (cancer enriched, 34.0 pTPM)
- PROK1: (cancer enhanced, 4.7 pTPM)
- SEC11C: (cancer enhanced, 521.3 pTPM)
- SPDEF: (group enriched, 555.0 pTPM)
- CAMKK2: (cancer enriched, 120.5 pTPM)
- HSFX3: (cancer enhanced, 1.0 pTPM)
- APELA: (cancer enhanced, 3.9 pTPM)
- MESP1: (cancer enriched, 16.5 pTPM)
- C22orf42 (chromosome 22 open reading frame 42): (group enriched, 1.5 pTPM)
- RWDD2A: (cancer enhanced, 16.1 pTPM)
- RLN2: (group enriched, 19.9 pTPM)
- CLDN8: (group enriched, 45.0 pTPM)
- CFAP69 (cilia and flagella associated protein 69): (cancer enhanced, 22.6 pTPM)
- DPP4: (cancer enhanced, 108.1 pTPM)
- ARHGEF38: (cancer enhanced, 13.3 pTPM)
- SLC23A1: (group enriched, 10.9 pTPM)
- BHLHA15: (cancer enriched, 44.3 pTPM)
- SORD: (group enriched, 157.6 pTPM)
- LUZP2: (group enriched, 10.3 pTPM)
- LSMEM2 (leucine rich single-pass membrane protein 2): (group enriched, 12.3 pTPM)
- SEMG2: (cancer enriched, 16.6 pTPM)
- RORB: (group enriched, 3.2 pTPM)
- TNNI1: (group enriched, 25.4 pTPM)
- SPATA1: (cancer enriched, 8.5 pTPM)
- ADAMTSL1: (group enriched, 7.5 pTPM)
- TXNDC16: (cancer enhanced, 26.1 pTPM)
- CREB3L1: (cancer enhanced, 182.3 pTPM)
- DNAH8: (cancer enriched, 7.6 pTPM)
- CDH7: (cancer enhanced, 1.6 pTPM)
- SPRN: (group enriched, 3.6 pTPM)
- H2AJ: (cancer enhanced, 1356.5 pTPM)
- LDLRAD2: (group enriched, 24.3 pTPM)
- FEV: (group enriched, 16.6 pTPM)
- IDI2: (group enriched, 4.6 pTPM)
- PPM1E: (cancer enhanced, 4.2 pTPM)
- GRIN1: (group enriched, 1.3 pTPM)
- MMEL1: (cancer enhanced, 17.8 pTPM)
- OR51C1 (olfactory receptor family 51 subfamily C member 1): (cancer enriched, 3.8 pTPM)
- SLCO5A1: (cancer enhanced, 2.7 pTPM)
- ACSM1: (group enriched, 85.9 pTPM)
- ZNF761 (zinc finger protein 761): (cancer enhanced, 87.4 pTPM)
- OR51E1: (cancer enriched, 56.9 pTPM)
- BANK1: (cancer enhanced, 18.0 pTPM)
- TRIM36: (group enriched, 36.9 pTPM)
- DNASE2B: (group enriched, 19.4 pTPM)
- SEMG1: (cancer enriched, 36.5 pTPM)
- MTARC1: (cancer enhanced, 100.9 pTPM)
- B3GAT2: (group enriched, 7.8 pTPM)
- OPRK1: (cancer enhanced, 3.0 pTPM)
- NRAP: (group enriched, 4.3 pTPM)
- SLC45A3: (cancer enriched, 668.8 pTPM)
- GLYATL1B: (cancer enhanced, 1.6 pTPM)
- SARM1: (cancer enhanced, 13.0 pTPM)
- ALDH1A3 (aldehyde dehydrogenase 1 family member A3): (group enriched, 310.1 pTPM)
- COL26A1: (group enriched, 6.5 pTPM)
- GJC3 (gap junction protein gamma 3): (group enriched, 6.2 pTPM)
- PRSS54: (group enriched, 1.1 pTPM)
- BMPR1B: (group enriched, 39.3 pTPM)
- KIF5C: (group enriched, 9.9 pTPM)
- FOXA1: (group enriched, 201.2 pTPM)
- KLHL41: (group enriched, 7.8 pTPM)
- SLC22A3: (cancer enhanced, 28.1 pTPM)
- CA3: (group enriched, 17.0 pTPM)
- SFT2D3: (group enriched, 8.2 pTPM)
- PMEPA1: (cancer enhanced, 277.4 pTPM)
- SGCA: (cancer enhanced, 12.1 pTPM)
- CHRM1: (group enriched, 50.4 pTPM)
- TRPM8: (cancer enriched, 151.0 pTPM)
- RPS4Y1: (cancer enhanced, 616.7 pTPM)
- ENSG00000286022: (cancer enhanced, 3.0 pTPM)
- PTPRN2: (cancer enhanced, 61.3 pTPM)
- RGS11: (cancer enhanced, 8.6 pTPM)
- CAB39L: (cancer enhanced, 60.4 pTPM)
- POLN (DNA polymerase nu): (cancer enhanced, 1.1 pTPM)
- IL5RA: (cancer enhanced, 3.5 pTPM)
- TDRD6: (cancer enhanced, 8.5 pTPM)
- ERG: (group enriched, 40.5 pTPM)
- HS3ST4: (cancer enhanced, 2.7 pTPM)
- TRGV9: (cancer enriched, 32.1 pTPM)
- GLYATL1: (group enriched, 52.3 pTPM)
- UPK3A: (group enriched, 58.4 pTPM)
- STEAP2: (cancer enriched, 195.2 pTPM)
- KCNH6: (cancer enhanced, 8.2 pTPM)
- VGLL3: (cancer enhanced, 13.0 pTPM)
- TMEM210 (transmembrane protein 210): (cancer enhanced, 1.1 pTPM)
- TMEM121B: (cancer enhanced, 10.6 pTPM)
- PLA2G4D: (group enriched, 2.2 pTPM)
- KRTAP20-4: (cancer enhanced, 1.4 pTPM)
- RBFOX3: (cancer enhanced, 7.3 pTPM)
- CCDC73 (coiled-coil domain containing 73): (group enriched, 2.2 pTPM)
- TRGJP: (cancer enriched, 136.0 pTPM)
- HSFX4: (group enriched, 1.9 pTPM)
- PHKG1: (group enriched, 20.4 pTPM)
- ZNF615 (zinc finger protein 615): (cancer enhanced, 20.6 pTPM)
- CRYM: (cancer enhanced, 64.7 pTPM)
- SSTR1: (cancer enhanced, 7.4 pTPM)
- PDE9A: (cancer enriched, 97.5 pTPM)
- ACP3: (cancer enriched, 2890.7 pTPM)
- ENSG00000283208: (cancer enhanced, 2.7 pTPM)
- VSIG10L2: (cancer enhanced, 1.8 pTPM)
- BEST1: (group enriched, 186.9 pTPM)
- ANGPTL6: (group enriched, 3.9 pTPM)
- SLC44A4: (cancer enhanced, 129.9 pTPM)
- C9orf152: (cancer enhanced, 42.0 pTPM)
- SATL1: (cancer enhanced, 1.0 pTPM)
- RAB3B: (group enriched, 27.8 pTPM)
- TRGC2: (cancer enriched, 193.2 pTPM)
- TSPAN1: (cancer enhanced, 882.7 pTPM)
- NWD1: (group enriched, 11.4 pTPM)
- PGM5: (cancer enhanced, 47.5 pTPM)
- CHRNA2: (cancer enriched, 51.0 pTPM)
- ITGA8: (cancer enhanced, 9.6 pTPM)
- ABCC4: (cancer enriched, 167.6 pTPM)
- NAAA: (cancer enriched, 133.4 pTPM)
- TMSB15A (thymosin beta 15A): (cancer enhanced, 115.5 pTPM)
- ALOX15B: (cancer enriched, 140.1 pTPM)
- ARG2: (cancer enhanced, 176.9 pTPM)
- CCDC152 (coiled-coil domain containing 152): (group enriched, 108.1 pTPM)
- SOCS2: (cancer enhanced, 92.8 pTPM)
- CPNE4: (cancer enriched, 37.4 pTPM)
- H2BC8: (cancer enhanced, 27.7 pTPM)
- SYT7: (cancer enhanced, 97.5 pTPM)
- GCSAML: (cancer enriched, 3.4 pTPM)
- SLC4A4 (solute carrier family 4 member 4): (group enriched, 71.9 pTPM)
- REPS2: (cancer enhanced, 25.6 pTPM)
- SIM2: (group enriched, 36.1 pTPM)
- LMOD2: (group enriched, 2.3 pTPM)
- PTPRT: (group enriched, 3.0 pTPM)
- AMACR (alpha-methylacyl-CoA racemase): (group enriched, 456.9 pTPM)
- GLB1L2: (cancer enhanced, 75.7 pTPM)
- KCNG3: (cancer enhanced, 1.6 pTPM)
- WNK4: (group enriched, 20.6 pTPM)
- LRRC24: (cancer enhanced, 9.2 pTPM)
- EME2: (group enriched, 7.9 pTPM)
- ENSG00000261793: (cancer enriched, 26.9 pTPM)
- SPON2: (cancer enriched, 1231.6 pTPM)
- C1QTNF9B: (cancer enriched, 37.5 pTPM)
- SERPINB11: (cancer enriched, 19.3 pTPM)
- GNMT: (group enriched, 74.1 pTPM)
- POTEI: (group enriched, 3.6 pTPM)
- GADD45G: (cancer enhanced, 151.1 pTPM)
- NPDC1: (cancer enhanced, 359.7 pTPM)
- TGM4: (cancer enriched, 91.1 pTPM)
- SLC38A11: (cancer enhanced, 18.3 pTPM)
- HPSE2: (cancer enhanced, 6.8 pTPM)
- PPFIA2: (group enriched, 7.4 pTPM)
- NAALADL2: (cancer enhanced, 10.1 pTPM)
- DES: (cancer enhanced, 805.1 pTPM)
- OAZ3: (cancer enhanced, 31.9 pTPM)
- CCDC154: (cancer enhanced, 9.5 pTPM)
- SHISA6: (cancer enhanced, 6.6 pTPM)
- SYNPO2: (cancer enhanced, 47.9 pTPM)
- MYH7: (group enriched, 21.3 pTPM)
- NCAPD3: (cancer enriched, 128.8 pTPM)
- MS4A8: (cancer enhanced, 28.7 pTPM)
- CDK19 (cyclin dependent kinase 19): (cancer enhanced, 39.5 pTPM)
- ACTL10: (cancer enhanced, 6.7 pTPM)
- PHYHIPL: (group enriched, 9.6 pTPM)
- CUX2: (cancer enhanced, 17.8 pTPM)
- ADRA1A: (cancer enhanced, 2.2 pTPM)
- CCK: (cancer enhanced, 16.0 pTPM)
- RPS4Y2: (cancer enriched, 2.7 pTPM)
- CSGALNACT1: (cancer enhanced, 54.4 pTPM)
- KIAA1210: (cancer enhanced, 1.9 pTPM)
- LY6L (lymphocyte antigen 6 family member L): (group enriched, 2.1 pTPM)
- CNKSR2: (group enriched, 1.1 pTPM)
- DNAH5: (cancer enhanced, 3.9 pTPM)
- CREB3L4: (group enriched, 279.7 pTPM)
- SRARP: (group enriched, 11.4 pTPM)
- AZGP1: (group enriched, 1716.8 pTPM)
- MYBPC1: (cancer enhanced, 94.3 pTPM)
- KL: (group enriched, 8.3 pTPM)
- TRGJ2: (cancer enriched, 30.7 pTPM)
- MRNIP: (group enriched, 40.8 pTPM)
- EPHA5: (cancer enhanced, 1.2 pTPM)
- ARFGEF3: (cancer enhanced, 34.4 pTPM)
- EPHA6: (cancer enhanced, 2.9 pTPM)
- FOLH1: (cancer enriched, 277.3 pTPM)
- FAM3B: (cancer enhanced, 191.5 pTPM)
- HOXB13: (cancer enriched, 297.1 pTPM)
- PABPC1L2B: (cancer enriched, 7.1 pTPM)
- BRINP3: (group enriched, 7.9 pTPM)
- STEAP4: (cancer enhanced, 109.9 pTPM)
- RSPH10B: (group enriched, 4.1 pTPM)
- KLK4: (cancer enriched, 1006.0 pTPM)
- DEFB132 (defensin beta 132): (cancer enhanced, 2.0 pTPM)
- LMOD1: (cancer enhanced, 64.0 pTPM)
- KCND3: (cancer enhanced, 12.0 pTPM)
- TMEFF2: (cancer enriched, 192.1 pTPM)
- ELOVL2: (group enriched, 13.2 pTPM)
- CLGN: (cancer enhanced, 31.4 pTPM)
- LRRC9: (cancer enhanced, 1.3 pTPM)
- LENG9: (cancer enhanced, 9.7 pTPM)

Gene class: Elevated expression in Prostate Adenocarcinoma (TCGA) (cancer)
